Set: endopeptidase
Organism: Homo sapiens
Source: Harmonizome dataset GeneRIF Biological Term Annotations
Set type: biological term
Association: gene-biological term associations from literature-supported statements describing functions of genes
Measurement: association by literature curation

Genes (23):
- C1QTNF12 (C1q and TNF related 12)
- PSMB10 (proteasome 20S subunit beta 10)
- PREP (prolyl endopeptidase)
- FAP (fibroblast activation protein alpha)
- PGPEP1 (pyroglutamyl-peptidase I)
- FGF23 (fibroblast growth factor 23)
- HLA-A (major histocompatibility complex, class I, A)
- SNAP25 (synaptosome associated protein 25)
- TLR9 (toll like receptor 9)
- CTSB (cathepsin B)
- ACE (angiotensin I converting enzyme)
- NPPC (natriuretic peptide C)
- ARHGAP1 (Rho GTPase activating protein 1)
- FN1 (fibronectin 1)
- PLG (plasminogen)
- INS (insulin)
- MME (membrane metalloendopeptidase)
- ERAP1 (endoplasmic reticulum aminopeptidase 1)
- HOXC6 (homeobox C6)
- PLA2R1 (phospholipase A2 receptor 1)
- PRDX6 (peroxiredoxin 6)
- USP17L9P (ubiquitin specific peptidase 17 like family member 9, pseudogene)
- ECE1 (endothelin converting enzyme 1)
